negative regulation of transformation of host cell by virus
Homo sapiens, Gene Ontology annotations

Any process that stops, prevents or reduces the frequency, rate or extent of transformation of host cell by virus.

Identifier: GO:1904188
Synonyms: down regulation of transformation of host cell by virus; down regulation of viral transformation; down regulation of viral transformation of host cell; down-regulation of transformation of host cell by virus; down-regulation of viral transformation; down-regulation of viral transformation of host cell
Parent terms: is a negative regulation of biological process; is a regulation of transformation of host cell by virus
Regulates: negatively regulates symbiont-mediated transformation of host cell
Aspect: biological process
Evidence codes: IMP mutant phenotype

Genes annotated directly (1):
- FBLN1 (fibulin 1): involved in, IMP (has input UniProtKB:P03126) PMID:12200142; IMP (has input UniProtKB:P06931) PMID:12200142
